Organism: Danio rerio
Source: Gene Ontology annotations
Aspect: biological process
Evidence codes: IBA biological aspect of ancestor

Genes annotated directly (1):
- exosc10 (exosome component 10): involved in, IBA

GO term: histone mRNA catabolic process
The chemical reactions and pathways resulting in the breakdown of histone messenger RNA (mRNA).
Identifier: GO:0071044
Parent terms: is a nuclear-transcribed mRNA catabolic process; is a histone mRNA metabolic process
